Set: GCT
Species: Homo sapiens
Database: Harmonizome dataset Sanger Dependency Map Cancer Cell Line Proteomics
Description: A Giant Cell Tumor (GCT) cell line derived from a human fibrous histiocytoma lung metastasis (Experimental Factor Ontology, EFO_0002182)
Link: https://cellmodelpassports.sanger.ac.uk/passports/SIDM00853
Set type: cell line
Association: gene-cell line associations by differential expression of genes across cell lines
Measurement: protein expression by mass spectrometry

Higher abundance (99):
- FTSJ3 (FtsJ RNA 2'-O-methyltransferase 3)
- RBM7 (RNA binding motif protein 7)
- TICRR (TOPBP1 interacting checkpoint and replication regulator)
- NRP1 (neuropilin 1)
- CELF1 (CUGBP Elav-like family member 1)
- PRPF19 (pre-mRNA processing factor 19)
- FAF2 (Fas associated factor family member 2)
- NIFK (nucleolar protein interacting with the FHA domain of MKI67)
- ELMOD2 (ELMO domain containing 2)
- BCAS2 (BCAS2 pre-mRNA processing factor)
- NDUFAF7 (NADH:ubiquinone oxidoreductase complex assembly factor 7)
- CLPP (caseinolytic mitochondrial matrix peptidase proteolytic subunit)
- LYRM7 (LYR motif containing 7)
- CSTF2 (cleavage stimulation factor subunit 2)
- AATF (apoptosis antagonizing transcription factor)
- RAB33B (RAB33B, member RAS oncogene family)
- AASTH16
- EIF6 (eukaryotic translation initiation factor 6)
- TDRD3 (tudor domain containing 3)
- HS1BP3 (HCLS1 binding protein 3)
- RRS1 (regulator of ribosome synthesis 1)
- SEC22B (SEC22 homolog B, vesicle trafficking protein)
- GATC (glutamyl-tRNA amidotransferase subunit C)
- DPAGT1 (dolichyl-phosphate N-acetylglucosaminephosphotransferase 1)
- JUN (Jun proto-oncogene, AP-1 transcription factor subunit)
- CDC5L (cell division cycle 5 like)
- SRPRB (SRP receptor subunit beta)
- GCC2 (GRIP and coiled-coil domain containing 2)
- RACGAP1 (Rac GTPase activating protein 1)
- NDUFAF3 (NADH:ubiquinone oxidoreductase complex assembly factor 3)
- ELAC2 (elaC ribonuclease Z 2)
- CSTF1 (cleavage stimulation factor subunit 1)
- MATR3 (matrin 3)
- SIPA1L1 (signal induced proliferation associated 1 like 1)
- TRIM3 (tripartite motif containing 3)
- RHOG (ras homolog family member G)
- RPF1 (ribosome production factor 1 homolog)
- QRICH1 (glutamine rich 1)
- WDR12 (WD repeat domain 12)
- EXOSC1 (exosome component 1)
- NR3C1 (nuclear receptor subfamily 3 group C member 1)
- MRPL23 (mitochondrial ribosomal protein L23)
- DNTTIP1 (deoxynucleotidyltransferase terminal interacting protein 1)
- HSPA9 (heat shock protein family A (Hsp70) member 9)
- COX14 (cytochrome c oxidase assembly factor COX14)
- NAA35 (N-alpha-acetyltransferase 35, NatC auxiliary subunit)
- SOD2 (superoxide dismutase 2)
- ATF2 (activating transcription factor 2)
- TFB1M (transcription factor B1, mitochondrial)
- MTFR1L (mitochondrial fission regulator 1 like)
- PLRG1 (pleiotropic regulator 1)
- TMEM11 (transmembrane protein 11)
- PTBP2 (polypyrimidine tract binding protein 2)
- PHPT1 (phosphohistidine phosphatase 1)
- RAB28P1 (RAB28, member RAS oncogene family pseudogene 1)
- ABHD6 (abhydrolase domain containing 6, acylglycerol lipase)
- LLPH (LLP homolog, long-term synaptic facilitation factor)
- COA4 (cytochrome c oxidase assembly factor 4 homolog)
- YEATS2 (YEATS domain containing 2)
- DHTKD1 (dehydrogenase E1 and transketolase domain containing 1)
- GTPBP4 (GTP binding protein 4)
- RSL1D1 (ribosomal L1 domain containing 1)
- GCDH (glutaryl-CoA dehydrogenase)
- NOL7 (nucleolar protein 7)
- NPM1 (nucleophosmin 1)
- BCKDK (branched chain keto acid dehydrogenase kinase)
- MATN2 (matrilin 2)
- MRPS16 (mitochondrial ribosomal protein S16)
- VPS4B (vacuolar protein sorting 4 homolog B)
- HIGD2A (HIG1 hypoxia inducible domain family member 2A)
- AMOT (angiomotin)
- RRP7A (ribosomal RNA processing 7 homolog A)
- NGDN (neuroguidin)
- MYBBP1A (MYB binding protein 1a)
- NSL1 (NSL1 component of MIS12 kinetochore complex)
- GRPEL2 (GrpE like 2, mitochondrial)
- MRPL28 (mitochondrial ribosomal protein L28)
- WDR74 (WD repeat domain 74)
- MRPS17 (mitochondrial ribosomal protein S17)
- SYF2 (SYF2 pre-mRNA splicing factor)
- CCDC170 (coiled-coil domain containing 170)
- SCO1 (synthesis of cytochrome C oxidase 1)
- GFM2 (GTP dependent ribosome recycling factor mitochondrial GFM2)
- TFB2M (transcription factor B2, mitochondrial)
- ADO (2-aminoethanethiol dioxygenase)
- MRPS22 (mitochondrial ribosomal protein S22)
- TIMM10B (translocase of inner mitochondrial membrane 10B)
- SAFB2 (scaffold attachment factor B2)
- RILPL2 (Rab interacting lysosomal protein like 2)
- AKAP9 (A-kinase anchoring protein 9)
- PLA2G4A (phospholipase A2 group IVA)
- MRTO4 (MRT4 homolog, ribosome maturation factor)
- SLU7 (spliceosome associated SLU7)
- NOP14 (NOP14 nucleolar protein)
- TCOF1 (treacle ribosome biogenesis factor 1)
- SRFBP1 (serum response factor binding protein 1)
- YME1L1 (YME1 like 1 ATPase)
- CDC40 (cell division cycle 40)
- PTRH2 (peptidyl-tRNA hydrolase 2)

Lower abundance (97):
- ABHD16A (abhydrolase domain containing 16A, phospholipase)
- ADGRG1 (adhesion G protein-coupled receptor G1)
- ALAD (aminolevulinate dehydratase)
- ANKZF1 (ankyrin repeat and zinc finger peptidyl tRNA hydrolase 1)
- ARHGEF34P (Rho guanine nucleotide exchange factor 34, pseudogene)
- ASB6 (ankyrin repeat and SOCS box containing 6)
- BLVRB (biliverdin reductase B)
- BUB1B (BUB1 mitotic checkpoint serine/threonine kinase B)
- CAAP1 (caspase activity and apoptosis inhibitor 1)
- CACTIN (cactin, spliceosome C complex subunit)
- CBLL1 (Cbl proto-oncogene like 1)
- CIMIP2A (ciliary microtubule inner protein 2A)
- CKS1B (CDC28 protein kinase regulatory subunit 1B)
- CLN6 (CLN6 transmembrane ER protein)
- COPD2
- CRBN (cereblon)
- DAAM1 (dishevelled associated activator of morphogenesis 1)
- DDX55 (DEAD-box helicase 55)
- DENND2A (DENN domain containing 2A)
- DHX40 (DEAH-box helicase 40)
- DPH5 (diphthamide biosynthesis 5)
- DPYSL4 (dihydropyrimidinase like 4)
- EHHADH (enoyl-CoA hydratase and 3-hydroxyacyl CoA dehydrogenase)
- EIF2B3 (eukaryotic translation initiation factor 2B subunit gamma)
- EIF4ENIF1 (eukaryotic translation initiation factor 4E nuclear import factor 1)
- F2 (coagulation factor II, thrombin)
- FBLIM1 (filamin binding LIM protein 1)
- FKBP15 (FKBP prolyl isomerase family member 15)
- GALK1 (galactokinase 1)
- GSTP1 (glutathione S-transferase pi 1)
- GUF1 (GTP binding elongation factor GUF1)
- HABP4 (hyaluronan binding protein 4)
- HAUS7 (HAUS augmin like complex subunit 7)
- HDHD3 (haloacid dehalogenase like hydrolase domain containing 3)
- HMG20B (high mobility group 20B)
- HSPB1 (heat shock protein family B (small) member 1)
- IGHM (immunoglobulin heavy constant mu)
- IRAK4 (interleukin 1 receptor associated kinase 4)
- IRF2BP1 (interferon regulatory factor 2 binding protein 1)
- IRGQ (immunity related GTPase Q)
- ITGAL (integrin subunit alpha L)
- KIF18A (kinesin family member 18A)
- LIMCH1 (LIM and calponin homology domains 1)
- LOC105376613 (uncharacterized LOC105376613)
- LOC105376797
- MAFG (MAF bZIP transcription factor G)
- MAP4K4 (mitogen-activated protein kinase kinase kinase kinase 4)
- MAPK3 (mitogen-activated protein kinase 3)
- MBIP (MAP3K12 binding inhibitory protein 1)
- METTL15 (methyltransferase 15, mitochondrial 12S rRNA N4-cytidine)
- MICU1 (mitochondrial calcium uptake 1)
- MYH1 (myosin heavy chain 1)
- NELFA (negative elongation factor complex member A)
- NUDT9 (nudix hydrolase 9)
- PGP (phosphoglycolate phosphatase)
- PHF10 (PHD finger protein 10)
- PIP4P1 (phosphatidylinositol-4,5-bisphosphate 4-phosphatase 1)
- PITPNA (phosphatidylinositol transfer protein alpha)
- PPL (periplakin)
- PPM1F (protein phosphatase, Mg2+/Mn2+ dependent 1F)
- PREX1 (phosphatidylinositol-3,4,5-trisphosphate dependent Rac exchange factor 1)
- PRKACB (protein kinase cAMP-activated catalytic subunit beta)
- PTGR3 (prostaglandin reductase 3)
- RANBP6 (RAN binding protein 6)
- RPP25 (ribonuclease P/MRP subunit p25)
- RPS6KA3 (ribosomal protein S6 kinase A3)
- RSPRY1 (ring finger and SPRY domain containing 1)
- RUNX1 (RUNX family transcription factor 1)
- SCAMP4 (secretory carrier membrane protein 4)
- SERPINA10 (serpin family A member 10)
- SGSH (N-sulfoglucosamine sulfohydrolase)
- SH3PXD2B (SH3 and PX domains 2B)
- SH3RF1 (SH3 domain containing ring finger 1)
- SKIC2 (SKI2 subunit of superkiller complex)
- SLC35E1 (solute carrier family 35 member E1)
- SMIM20 (small integral membrane protein 20)
- SNUPN (snurportin 1)
- SPC25 (SPC25 component of NDC80 kinetochore complex)
- SPOUT1 (SPOUT domain containing methyltransferase 1)
- SPTBN2 (spectrin beta, non-erythrocytic 2)
- SRPK2 (SRSF protein kinase 2)
- STK11IP (serine/threonine kinase 11 interacting protein)
- SUMO2 (small ubiquitin like modifier 2)
- SVIL (supervillin)
- TAF6 (TATA-box binding protein associated factor 6)
- THOC5 (THO complex subunit 5)
- TMEM106B (transmembrane protein 106B)
- TMEM131 (transmembrane protein 131)
- TNIK (TRAF2 and NCK interacting kinase)
- TNPO2 (transportin 2)
- TRIP6 (thyroid hormone receptor interactor 6)
- TSEN34 (tRNA splicing endonuclease subunit 34)
- TTF2 (transcription termination factor 2)
- TYMS (thymidylate synthetase)
- UBFD1 (ubiquitin family domain containing 1)
- UPP1 (uridine phosphorylase 1)
- ZC2HC1A (zinc finger C2HC-type containing 1A)
